Organism: Homo sapiens
Source: Harmonizome dataset Pathway Commons Protein-Protein Interactions
Set type: interacting protein
Association: protein-protein associations from low-throughput or high-throughput protein-protein interaction data
Measurement: association by data aggregation

Genes (270):
AARS2, AASS, ABCB7, ACAD9, ACADVL, ACOT9, AFG3L2, AGK, AIFM1, ALDH18A1, ALDH1B1, ALDH1L2, ALDH2, AP2M1, APC2, APLF, APP, ATAD3A, ATAD3B, ATP5F1A, ATP5F1B, ATP5F1C, ATP5MG, ATP5PB, ATP5PD,
C1QBP, CAND1, CHCHD1, CHCHD2, CHCHD2P9, CLPX, COQ8A, COX4I1, CPT2, CUL3, DAP3, DBT, DDX17, DDX28, DDX5, DHX30, DLAT, DLD, DNAJA3, ECH1, ECI1, ERAL1, ERLIN2, ETFA, FARS2,
FASTKD1, FASTKD2, FBL, FLAD1, GADD45GIP1, GLDC, GLUD1, GRPEL1, GRSF1, GTPBP10, HADHA, HADHB, HARS2, HDHD5, HK1, HNRNPA0, HNRNPC, HNRNPCL1, HNRNPDL, HNRNPL, HNRNPR, HNRNPU, HSD17B10, HSPA1B, HSPA1L,
HSPA9, HSPD1, IGF2BP1, IGF2BP2, ILF2, ILF3, IMMT, ISCA1, KARS1, LETM1, LONP1, LRPPRC, MALSU1, MBL2, MCAT, MCCC2, MCU, ME2, METTL17, MMAB, MMGT1, MMUT, MOGS, MOV10, MRM1,
MRM3, MRPL10, MRPL11, MRPL12, MRPL13, MRPL14, MRPL15, MRPL16, MRPL17, MRPL18, MRPL19, MRPL2, MRPL20, MRPL21, MRPL22, MRPL23, MRPL24, MRPL27, MRPL28, MRPL3, MRPL32, MRPL37, MRPL38, MRPL39, MRPL4,
MRPL40, MRPL41, MRPL43, MRPL44, MRPL46, MRPL47, MRPL48, MRPL49, MRPL50, MRPL51, MRPL53, MRPL54, MRPL55, MRPL58, MRPL9, MRPS10, MRPS11, MRPS14, MRPS15, MRPS16, MRPS17, MRPS18A, MRPS18B, MRPS2, MRPS21,
MRPS22, MRPS23, MRPS24, MRPS25, MRPS26, MRPS27, MRPS28, MRPS30, MRPS31, MRPS34, MRPS35, MRPS5, MRPS6, MRPS7, MRPS9, MRRF, MSLN, MTG1, MTIF2, MTPAP, MTRES1, NDUFA13, NDUFA9, NDUFAF3, NDUFS1,
NDUFS2, NDUFS3, NDUFS8, NDUFV1, NGRN, NIPSNAP1, NME4, NOA1, NONO, NSUN4, OAT, OXA1L, PABPC1, PABPC3, PARS2, PCCB, PDK3, PGAM5, PHB1, PHB2, PMPCA, PMPCB, PNPT1, POLDIP2, POLRMT,
PRDX4, PRDX5, PRORP, PTCD1, PTCD3, PUS1, PUSL1, PYCR2, RALY, RALYL, RARS2, RBFA, RCC1L, RIBC2, RPS11, RPS23, RPS24, RPS29, RPS4X, RPS7, RPS8, RPUSD3, RPUSD4, SARS2, SDHA,
SERPINH1, SFXN1, SHMT2, SLC25A1, SLC25A10, SLC25A11, SLC25A12, SLC25A13, SLC25A18, SLC25A3, SLC25A4, SLC25A5, SLC25A6, SLIRP, SOX2, SRP14, SSBP1, STOML2, SUCLA2, SUCLG1, SUCLG2, SUPV3L1, SYNCRIP, TARS2, TEFM,
TFAM, TFB1M, THNSL1, TIMM21, TMLHE, TOP1, TRMT10C, TRUB2, TUFM, TWNK, UBC, UQCRC1, UQCRC2, UQCRFS1, VARS2, VDAC1, VDAC3, YARS2, YBX1, YME1L1

Set: MRPL1
mitochondrial ribosomal protein L1. Mammalian mitochondrial ribosomal proteins are encoded by nuclear genes and help in protein synthesis within the mitochondrion. Mitochondrial ribosomes (mitoribosomes) consist of a small 28S subunit and a large 39S subunit. They have an estimated 75% protein to rRNA composition compared to prokaryotic ribosomes, where this ratio is reversed. Another difference between mammalian mitoribosomes and prokaryotic ribosomes is that the latter contain a 5S rRNA. Among different species, the proteins comprising the mitoribosome differ greatly in sequence, and sometimes in biochemical properties, which prevents easy recognition by sequence homology. This gene encodes a 39S subunit protein that belongs to the L1 ribosomal protein family. [provided by RefSeq, Jul 2008] (NCBI Entrez Gene Database, 65008)
Link: http://www.ncbi.nlm.nih.gov/gene/65008
